Phenotype: forward locomotion variant
Species: Caenorhabditis elegans
Database: WormBase phenotype annotations
Description: Variations in the spontaneous or induced forward crawling locomotion of an animal compared to control.
Identifier: WBPhenotype:0002345
Parent terms: is a locomotion variant
Child terms with annotated genes: forward locomotion increased (128); forward locomotion decreased (113)

Genes whose perturbation gives this phenotype (21):
- pkc-1 (Protein kinase C;Protein kinase C-like 1B): (allele) WBPaper00043908
- scc-2 (Nipped-B-like protein scc-2): (allele) WBPaper00043908
- dop-3 (Dopamine receptor 3): (allele) WBPaper00043908
- goa-1 (Guanine nucleotide-binding protein G(o) subunit alpha): (allele) WBPaper00043908
- unc-77 (Sodium leak channel NALCN): (allele) WBPaper00043908
- npr-20 (Thyrotropin-releasing hormone receptor): (allele) WBPaper00043908
- trp-4 (Ion transport domain-containing protein): (allele) WBPaper00043908
- unc-37 (Transcription factor unc-37): (allele) WBPaper00043908
- nlp-1 (Neuropeptide-like protein 1): (allele) WBPaper00043908
- cat-2 (Biopterin-dependent aromatic amino acid hydroxylase family profile domain-containing protein;Tyrosine 3-monooxygenase): (allele) WBPaper00043908
- unc-14 (RUN domain-containing protein): (allele) WBPaper00043908
- unc-32 (V-type proton ATPase 116 kDa subunit a 1): (allele) WBPaper00043908
- lon-2 (LONg): (allele) WBPaper00043908
- egl-21 (Carboxypeptidase E): (allele) WBPaper00043908
- gpa-5 (Guanine nucleotide-binding protein alpha-5 subunit): (allele) WBPaper00043908
- ets-10 (ETS class transcription factor): (allele) WBPaper00043908
- ins-15 (INSulin related): (allele) WBPaper00043908
- npr-1 (Neuropeptide receptor npr-1): (allele) WBPaper00043908
- unc-26 (Synaptojanin): (allele) WBPaper00043908
- 21ur-13027 (ncRNA): (allele) WBPaper00043908
- npr-3 (Neuropeptide receptor 3): (allele) WBPaper00043908

Further genes annotated to more specific terms (237):
gpa-4, sdha-2, flp-16, flp-33, egg-5, unc-34, acr-3, gpa-13, egas-2, egl-9, unc-10, egl-5, eat-16, basl-1, egl-8, unc-118, tdc-1, 21ur-5158, dat-1, unc-86, egl-49, ocrl-1, T19C4.17, ins-3, ins-18,
egl-23, unc-115, srp-8, nlp-15, 21ur-2262, ins-25, unc-31, del-7, unc-89, ser-6, flp-13, asic-1, npr-10, 21ur-4646, sem-4, C15C8.6, del-9, unc-18, trp-2, snf-7, trpl-5, npr-9, 21ur-11728, delm-1, flp-9,
flp-3, delm-2, egl-36, acr-18, unc-40, del-4, unc-122, unc-38, ocr-4, unc-8, vab-7, ins-2, unc-30, acr-2, unc-116, C25D7.19, egl-6, flp-10, F53F10.9, dgk-1, W07E6.5, unc-3, glt-7, daf-5, C27H5.9,
gly-2, ser-2, jnk-1, snf-1, acd-5, tom-1, egl-50, ocr-3, egl-27, nlp-14, T19C4.t1, trpa-1, sma-2, flp-18, flp-28, del-1, unc-42, T01B6.1, T10A3.2, ZK1290.18, unc-79, flp-6, osm-9, gar-2, egl-7,
egl-18, W07E11.1, flp-17, 21ur-14233, unc-101, 21ur-8078, unc-98, F54E4.4, acr-9, cat-4, mod-5, unc-1, twk-7, acc-4, egl-10, snf-5, T10A3.5, unc-2, gsa-1, K11G12.9, T19C4.12, bas-1, mec-10, egl-11, eat-4,
F55A8.7, egl-15, egl-2, egl-47, unc-108, unc-76, dop-2, kin-2, npr-12, dop-1, gpa-11, acr-6, T19A6.1, snf-4, gpa-8, gpa-7, egl-13, flp-20, C27H5.10, C02D4.9, nlp-18, unc-7, nmr-1, flr-1, gon-2,
mod-1, nlp-20, lov-1, unc-60, unc-4, 21ur-14100, egl-24, T19C4.19, unc-69, nsun-1, snf-9, unc-9, nlp-3, syg-1, syg-2, unc-104, tbh-1, ins-28, nlp-8, unc-29, unc-105, flp-11, rab-3, egl-30, dnc-1,
egas-3, unc-68, ser-4, lev-1, nlp-2, unc-16, C01G10.20, sng-1, nca-2, ins-16, pdl-1, C15C8.8, nlp-17, M01A10.7, acr-15, nlp-12, egl-44, egl-31, egl-40, unc-55, ZK1010.t1, egl-1, unc-63, flp-19, tph-1,
acr-10, ser-7, snf-2, T14B1.1, daf-7, egl-12, gpa-3, unc-44, T19C4.5, gpa-16, acr-21, dpy-20, unc-80, egl-14, ser-5, sma-3, 21ur-4260, gpa-15, gpa-14, acd-2, 21ur-7268, glt-1, ins-4, gpa-10, gpa-1,
egl-32, acr-19, ser-1, flp-1, egl-46, acr-11, hcf-1, tyra-3, egl-33, unc-75, sup-9, unc-103
